Gene list: tnfr2 signaling pathway
Species: Homo sapiens
Database: Harmonizome dataset Biocarta Pathways
Link: http://cgap.nci.nih.gov/Pathways/BioCarta/h_tnfr2Pathway
Set type: pathway
Association: protein-pathway associations from curated pathways
Measurement: association by literature curation

Genes (12):
MAP3K1 TNFAIP3 NFKBIA RIPK1 MAP3K14 TNFRSF1B TRAF2 RELA LTA TRAF1 TANK TRAF3
